medulla layer M2
Drosophila melanogaster, Alliance of Genome Resources curated wild-type expression

Second most lateral layer of the medulla. It is defined by the distal extent of the distal lamina monopolar neuron L2 arborization (Fischbach and Dittrich, 1989).

Identifier: FBbt:00003751
Synonyms: L2 layer; layer M2; medulla layer 2; stratum M2
Parent terms: is a medulla layer; part of outer medulla

Genes expressed here (8):
- rst (roughest): (pharate adult stage P9, immunohistochemistry) PMID:17350579
- kirre (kin of irre): (pharate adult stage P10, in situ reporter) PMID:17350579; (pharate adult stage P11, in situ reporter) PMID:17350579; 12 more
- CadN (Cadherin-N): (pharate adult stage P12, immunohistochemistry) PMID:18400161; (pharate adult stage P12(ii), immunohistochemistry) PMID:18400161; 4 more
- ort (ora transientless): (adult stage, in situ reporter) PMID:18957224; (adult stage, in situ reporter) PMID:18632929
- Vmat (Vesicular monoamine transporter): (pharate adult stage, immunohistochemistry) PMID:16189511
- Cbp53E (Calbindin 53E): (adult stage, RNA in situ) PMID:8478695; (adult stage, immunohistochemistry) PMID:8478695
- ChAT (Choline acetyltransferase): (adult stage, immunohistochemistry) PMID:10441750
- stan (starry night): (pharate adult stage P9, immunohistochemistry) PMID:17350579
